rno05212 Pancreatic cancer
Rattus norvegicus, miEAA, miRWalk Pathways mature

microRNAs (15):
rno-miR-30b-5p, rno-miR-30e-5p, rno-miR-23b-3p, rno-miR-16-5p, rno-miR-34a-5p, rno-miR-322-5p, rno-miR-133a-3p, rno-miR-146a-5p, rno-miR-30d-5p, rno-miR-15a-5p, rno-miR-30a-5p, rno-miR-29a-3p, rno-miR-384-5p, rno-miR-290, rno-miR-30c-5p
